restrictive dermopathy 2
Rattus norvegicus, Rat Genome Database disease ontology annotations

A restrictive dermopathy that has material basis in heterozygous mutation in the LMNA gene on chromosome 1q22.

Identifier: DOID:0070370
Synonyms: lethal restrictive dermopathy 2; RSDM2
Parent terms: is a restrictive dermopathy
Evidence codes: ISO sequence orthology

Genes annotated directly (1):
- Lmna (lamin A/C): ISO from OMIM; ISO from ClinVar PMID:10080180
